Organism: Homo sapiens
Source: Enrichr library DepMap CRISPR GeneDependency CellLines 2023
Set type: genes whose CRISPR knockout reduces the fitness of a cancer cell line
Resource: https://depmap.org/

Genes (424):
PAIP2, KRTAP9-3, RSPH9, CHD8, FPGS, DET1, USP18, SDHA, C1QBP, NPM1, HIBCH, DLD, OR1E2, ARF1, CSTF2, CNOT2, AKTIP, AZIN1, NDUFC1, UBE2V1, TNPO1, PRAMEF18, VCPIP1, HK2, ARID4B,
PPP6R3, PPP4R3A, MED7, CNIH4, MED19, NAA35, MUS81, DAP, TFAP2C, MRPL3, MRPS31, MED10, LST1, TADA3, KPNA2, POLE3, PAXIP1, MRPL19, AARS2, UQCRQ, COX6B1, MAPRE1, HNRNPD, KIF14, DSTN,
CDC42SE1, TMEM242, RPL36A, CEP85, RNASEK, ZNHIT1, MIMS1, USP17L10, CNN2, LCE1F, TFAP4, SLC2A1, CWC25, LEMD2, OR4K1, SSBP1, ERBB2, LENG1, RNF11, STAMBP, IRF2BP2, NUP58, KIF18B, CTBP2, TSFM,
LYSMD1, CAB39, GLRX5, COG2, MRPL50, SLC25A19, PRAMEF14, CLK2, RPS2, CNOT7, CPLANE2, FNDC7, LCE3A, RRP36, SRRD, ERAL1, ATP5ME, WARS2, ORC3, ACKR4, MRPL18, LCMT1, OR6C3, FAR2, OR51B6,
H2AC8, ABCD3, UROS, NACA2, ARPP19, CHTOP, MRPS28, TDP2, AKR1B15, DHODH, ATP5PO, UBR2, FBXO7, PCM1, HNRNPR, TLCD4, ARF6, DIPK1A, CRTC3, INS, NFKBIE, SUMO2, TAX1BP1, CIT, TROAP,
RPL7L1, ANKRD18A, NXT1, USP17L13, CEND1, ATXN10, KIF22, HSD17B12, TACC3, PILRB, PSMB11, MAP7, NDUFA12, GART, KBTBD2, DHX29, GOLGA8M, LRRC28, CD3D, SNX6, MACROH2A1, C8orf76, TEN1, MBTPS2, FURIN,
OR4C46, NDUFB1, GRK6, ALDH8A1, FCGR1A, PSMG1, FERMT2, NPB, H4C7, HUS1, ADSS2, ARPC2, GOT2, SCG5, TRIM61, SPRR1A, MIX23, POLE4, MBIP, MT2A, BOD1L1, DPY30, DICER1, STAG2, STN1,
ANKRD36, LYSET, RER1, RANBP1, ACTR5, BCL2, C3orf38, MRPL46, ZNF486, C17orf58, DDX19A, KIFBP, POT1, TMEM167A, REV3L, EEF1E1, CETN3, PTK2, ATIC, SLC25A5, MT1M, SPAG5, YWHAZ, DEFB129, MYSM1,
ZNG1A, OTUD5, OR8B12, SMG1, CD2BP2, LCE2C, SIGLEC11, ICE2, ZBTB9, PDCL3, EEIG2, SOX10, VOPP1, LENG8, NFYA, COXFA4, CREBRF, RBM4B, MTMR4, H2BC26, TTC14, RGP1, KRTAP4-9, SDHB, CYC1,
INTS15, C5orf15, RAD9B, PPARGC1B, TOR2A, C1orf162, KRTAP4-3, IER3, APC, CD58, IPPK, GLRX3, GFM1, RSRC2, APEX2, PPP6C, SLC35B2, SMURF2, ZNF322, LRRC73, MARCHF5, RPL23A, MED24, NFRKB, RPL21,
LIAS, ZFC3H1, CPOX, CAND1, RPL13A, LIN54, ITGB5, MCPH1, G3BP1, KDF1, SLC25A38, H2AC21, SEC62, ABHD17A, ENSA, H1-2, IDH3A, TOR1AIP2, HSP90AA1, MRPL23, MALL, LTB4R, MARCHF4, EEF1A1, IST1,
ELOF1, CCDC74A, VPS29, ZNF528, ZNF273, TBL1XR1, ITGAV, TSC2, TSC1, ZC3H13, FANCD2, CXXC1, DLST, UBAP2L, MED15, TIGD1, ATP5MGL, EPC2, HNRNPA2B1, ZZZ3, HNRNPA0, CNTNAP3B, CD276, DROSHA, TRMT10C,
SETD1B, OR2S2, MTHFD1, IGF1R, DCP2, SLC7A5, RPL6, MDM2, WDR36, H2BC18, UBE2Q1, RPL35A, EDC4, DDA1, ISCA1, TMEM230, RAB10, FLII, CCDC90B, TUFM, ZNF658, MRPL48, GATAD2B, RAB11A, PET117,
PRB4, H2AC7, INTS4, C2orf68, MT1A, KRTAP10-9, BLM, CTC1, MYB, TPK1, E2F3, MRPL12, KRTAP21-1, HARS2, SNRPD3, CDK2AP1, UMPS, IQGAP1, SLC4A7, PDCD6IP, TADA2A, ZRANB2, SPRR1B, KRT8, ATP5MG,
PDS5A, PC, DUXA, WDR70, KCTD10, TWF1, MEMO1, CD46, CCP110, C16orf90, FAAP20, H2AC25, RRN3, MICOS10, BTBD9, XPR1, SELENOW, FKBP1A, PFAS, MZT2A, NAMPT, CSH2, CARM1, NFIB, PTGER3,
HSBP1, ZC3H3, CTAGE9, SLC3A2, MRPS6, RPSA, GEN1, RNF40, BNIP2, SLC7A1, COIL, COA5, KRABD5, BTAF1, MRPL16, MRPL51, AURKAIP1, SNAI2, EIF3L, CACYBP, VTCN1, C1orf54, REEP2, LLPH, USP12,
MICOS13, ATP5MC1, GGTLC1, RPL15, DAZL, SLC35D2, RARS2, KPNA4, RPS10, PDCD5, RIPK4, WAC, CEP55, CCDC28A, ZFR, YIPF3, ARHGAP11A, MUC20, XPO4, MAIP1, ASH2L, YEATS2, ZBTB12, KAT2A

Gene list: COLO 824
